GO term: interleukin-1 receptor activity
Species: Canis lupus familiaris
Database: Gene Ontology annotations
Description: Combining with interleukin-1 to initiate a change in cell activity. Interleukin-1 is produced mainly by activated macrophages and is involved in the inflammatory response.
Identifier: GO:0004908
Synonyms: IL-1 receptor activity; IL-1R
Parent terms: is a cytokine receptor activity
Child terms with annotated genes: interleukin-1, type I, activating receptor activity (1); interleukin-1, type II, blocking receptor activity (1)
Aspect: molecular function
Evidence codes: IBA biological aspect of ancestor; IEA electronic annotation

Genes annotated directly (4):
- IL1R1 (interleukin 1 receptor type 1): enables, IEA
- IL36R (interleukin 36 receptor): enables, IEA
- IL1RAP (interleukin 1 receptor accessory protein): enables, IEA; IBA
- IL1R2 (interleukin 1 receptor type 2): enables, IEA; IBA
